Organism: Homo sapiens
Source: miEAA, miRWalk Organs mature

microRNAs (10):
hsa-miR-21-5p, hsa-miR-141-3p, hsa-miR-429, hsa-miR-126-3p, hsa-miR-200b-3p, hsa-miR-375-3p, hsa-miR-1-3p, hsa-miR-9-5p, hsa-miR-200a-3p, hsa-miR-196a-5p

microRNA set: Cytoskeleton
